# meiotic DNA double-strand break formation

Organism: Candida dubliniensis CD36
Source: Gene Ontology annotations
Aspect: biological process
Evidence codes: IEA electronic annotation

The cell cycle process in which double-strand breaks are generated at defined hotspots throughout the genome during meiosis I. This results in the initiation of meiotic recombination.

Genes annotated directly (1):
- MRE11 (MRX complex nuclease subunit): acts upstream of or within, IEA

Identifier: GO:0042138
Parent terms: is a DNA metabolic process; is a meiosis I cell cycle process
